Msh6 (mutS homolog 6)
Mus musculus, ChIP-Atlas target genes

Method: ChIP-seq peaks within 1 kb of the transcription start site, averaged over public experiments; at most 1,000 genes are listed

Genes ranked by mean peak score (4):
- Oasl1 (2'-5' oligoadenylate synthetase-like 1)
- Asmt (acetylserotonin O-methyltransferase)
- Ifnz (interferon zeta)
- Clcn4 (chloride channel, voltage-sensitive 4)
